nemaline myopathy 5A
Rattus norvegicus, Rat Genome Database disease ontology annotations

A nemaline myopathy that has material basis in autosomal recessive inheritance of a homozygous mutation in the TNNT1 gene on chromosome 19q13, with infantile onset.

Identifier: DOID:0110936
Synonyms: Amish nemaline myopathy; ANM; NEM5; nemaline myopathy 5, Amish type; nemaline myopathy, Amish type; nemaline myopathy, caused by mutation in the troponin t1 gene
Parent terms: is a autosomal recessive disease; is a nemaline myopathy 5
Evidence codes: ISO sequence orthology; ISS sequence or structural similarity

Genes annotated directly (2):
- Tnnt1 (troponin T1, slow skeletal type): ISO from CTD; ISO from OMIM; ISO from ClinVar PMID:10952871; 3 more
- Mvk (mevalonate kinase): ISO from ClinVar PMID:16835861
